# TRIM5

Organism: Homo sapiens
Source: Harmonizome dataset Pathway Commons Protein-Protein Interactions
Set type: interacting protein
Association: protein-protein associations from low-throughput or high-throughput protein-protein interaction data
Measurement: association by data aggregation

tripartite motif containing 5. The protein encoded by this gene is a member of the tripartite motif (TRIM) family. The TRIM motif includes three zinc-binding domains, a RING, a B-box type 1 and a B-box type 2, and a coiled-coil region. The protein forms homo-oligomers via the coilel-coil region and localizes to cytoplasmic bodies. It appears to function as a E3 ubiquitin-ligase and ubiqutinates itself to regulate its subcellular localization. It may play a role in retroviral restriction. Multiple alternatively spliced transcript variants encoding different isoforms have been described for this gene. [provided by RefSeq, Dec 2009] (NCBI Entrez Gene Database, 85363)

Genes (68):
UBE2V2, DDX17, UBE2D3, MAP3K7, TRIM35, UBB, USP5, CCN1, TAB2, RRBP1, OTUB2, UBE2V1, CNBP, SPC25, UBE2H, UBE2N, TRIM6, MKRN3, TRIM28, TRIM32, TTBK2, MAP3K1, PSMC4, TNFAIP3, NDC80,
PMF1, BTBD2, UBE2D2, DSN1, OTUD6A, MAP3K11, USP15, LMNB1, UBE2U, USP2, DDX5, NUF2, MNAT1, SQSTM1, TRIM21, PRKCG, TRIM34, RCN1, PSMC2, UBE2K, EWSR1, UBE2D4, NSL1, USP39, PCBD1,
SNAP29, SUMO1, MIS12, LZTR1, BUB1B, BTBD1, BUB1, TAB3, ZWINT, IKBKG, PSMD7, SPC24, HNRNPF, HNRNPH1, UBE2D1, PSMC5, UBC, USP21

Link: http://www.ncbi.nlm.nih.gov/gene/85363
